# Sin3-type complex

Organism: Caenorhabditis elegans
Source: Gene Ontology annotations
Aspect: cellular component
Evidence codes: IBA biological aspect of ancestor; IDA direct assay

Any of a number of evolutionarily conserved histone deacetylase complexes (HDACs) containing a core consisting of a paired amphipathic helix motif protein (e.g. Sin3p in S. cerevisiae, Pst1 in S. pombe or Sin3A in mammals) at least one class I histone deacetylase (e.g. Rpd3p in S. cerevisiae, Clr6 in S. pombe, or HDAC1 and HDAC2 in mammals), and at least one WD40 repeat protein (e.g. Ume1p in S. cerevisiae, Prw1 in S. pombe, or RbAp46 and RbAp48 in mammals). These complexes also contain a variable number of other proteins that direct histone binding, DNA binding, or add other functionality to the complex.

Genes annotated directly (2):
- sin-3 (Paired amphipathic helix protein sin-3): part of, IDA PMID:17506990; IBA
- athp-1 (PHD-type domain-containing protein): part of, IBA

Identifier: GO:0070822
Parent terms: is a histone deacetylase complex; part of nuclear chromosome; part of chromatin
